Gene set: Regulation of Ossification (GO:0030278)
Species: Homo sapiens
Database: Enrichr library GO Biological Process 2026
Set type: genes annotated to a Gene Ontology biological process
Resource: http://www.geneontology.org/

Genes (48):
DLK1, SOX11, SMAD3, PTPN11, CYP27B1, SGMS2, S1PR1, BMPR2, SOST, LRP4, ACVR1B, ADGRG6, DDR2, ACVR2B, NELL1, ACVR2A, ANKH, RBPJ, DKK1, BMP3, SMAD2, BMP4, CCDC134, BMP2K, SMAD6,
ECM1, AHSG, NOTUM, ENPP1, ACVR1, MEF2C, BMP2, WNT5A, CCN3, NBR1, MDK, GDF10, ZBTB16, NOTCH1, TWIST1, PTN, SFRP1, TXLNG, KREMEN2, TENT5A, CHSY1, SOX9, TMEM53
